Nfkbia (nuclear factor of kappa light polypeptide gene enhancer in B cells inhibitor, alpha)
Mus musculus, RegNetwork

Targets (51):
- Tab2 (TGF-beta activated kinase 1/MAP3K7 binding protein 2)
- Chuk (conserved helix-loop-helix ubiquitous kinase)
- Bcl10 (B cell leukemia/lymphoma 10)
- Nfkb1 (nuclear factor of kappa light polypeptide gene enhancer in B cells 1, p105)
- Csnk2b (casein kinase 2, beta polypeptide)
- Card11 (caspase recruitment domain family, member 11)
- Nfkb2 (nuclear factor of kappa light polypeptide gene enhancer in B cells 2, p49/p100)
- Eif2ak2 (eukaryotic translation initiation factor 2-alpha kinase 2)
- Eif2ak3 (eukaryotic translation initiation factor 2 alpha kinase 3)
- Sumo2 (small ubiquitin-like modifier 2)
- Ube2n (ubiquitin-conjugating enzyme E2N)
- Map3k7 (mitogen-activated protein kinase kinase kinase 7)
- Casp8 (caspase 8)
- Ubc (ubiquitin C)
- Zbp1 (Z-DNA binding protein 1)
- Ngf (nerve growth factor)
- Tradd (TNFRSF1A-associated via death domain)
- Hoxa9 (homeobox A9)
- Ngfr (nerve growth factor receptor (TNFR superfamily, member 16))
- Tnf (tumor necrosis factor)
- Eif2ak1 (eukaryotic translation initiation factor 2 alpha kinase 1)
- Il1b (interleukin 1 beta)
- Csnk2a1 (casein kinase 2, alpha 1 polypeptide)
- LOC100047957
- Akt3 (Akt serine/threonine kinase 3)
- Nfkbib (nuclear factor of kappa light polypeptide gene enhancer in B cells inhibitor, beta)
- Eif2ak4 (eukaryotic translation initiation factor 2 alpha kinase 4)
- Tgfb1 (transforming growth factor, beta 1)
- Prmt2 (protein arginine N-methyltransferase 2)
- Pdpk1 (3-phosphoinositide dependent protein kinase 1)
- Akt2 (Akt serine/threonine kinase 2)
- Traf2 (TNF receptor-associated factor 2)
- Icam1 (intercellular adhesion molecule 1)
- Btrc (beta-transducin repeat containing protein)
- Rel (Rel proto-oncogene, NFKB subunit)
- Tnfaip3 (tumor necrosis factor, alpha-induced protein 3)
- Tlr3 (toll-like receptor 3)
- Tab1 (TGF-beta activated kinase 1/MAP3K7 binding protein 1)
- Ikbkg (inhibitor of kappaB kinase gamma)
- Akt1 (Akt serine/threonine kinase 1)
- Ikbkb (inhibitor of kappaB kinase beta)
- Csnk2a2 (casein kinase 2, alpha prime polypeptide)
- Ticam1 (TIR domain containing adaptor molecule 1)
- Hdac3 (histone deacetylase 3)
- Raf1 (Raf1 proto-oncogene, serine/threonine kinase)
- Fbxw11 (F-box and WD-40 domain protein 11)
- Trp53 (transformation related protein 53)
- Ager (advanced glycosylation end product-specific receptor)
- Relb (Relb proto-oncogene, NFKB subunit)
- Sqstm1 (sequestosome 1)
- Rela (Rela proto-oncogene, NFKB subunit)
